# nodal signaling pathway

Organism: Danio rerio
Source: FishEnrichr library Phenotype GeneRIF
Set type: genes linked to the term through PubMed papers that mention both

Genes (14):
192346 apela clocka cxcr4a gdf3 lft1 lft2 ndr1 ndr2 net1 nomo smad2 smad3a tdgf1
